Gene list: TG(20:1(11Z)/24:1(15Z)/18:3(6Z,9Z,12Z))
Species: Homo sapiens
Database: Harmonizome dataset HMDB Metabolites of Enzymes
Link: http://www.hmdb.ca/metabolites/HMDB50571
Set type: metabolite
Association: protein-metabolite associations by manual literature curation
Measurement: association by literature curation

Genes (34):
PLB1, CPT2, LIPF, PNPLA4, PNLIPRP2, LIPA, MOGAT2, CEL, MOGAT3, CPT1B, DGAT1, APOA1, MTTP, APOE, CPT1A, CETP, LIPG, APOC3, CES1, LIPC, MOGAT1, P4HB, PNPLA3, PNLIP, DGAT2,
SLC27A1, APOA5, LIPE, PNLIPRP1, APOB, MGLL, APOA4, LPL, CD36
